Organism: Dictyostelium discoideum
Source: Gene Ontology annotations
Aspect: molecular function
Evidence codes: IBA biological aspect of ancestor

Genes annotated directly (1):
- erg24 (Delta-sterol reductase): enables, IBA

GO term: Delta24(24-1) sterol reductase activity
Catalysis of the reaction: ergosterol + NADP+ = ergosta-5,7,22,24(24(1))-tetraen-3beta-ol + H+ + NADPH.
Identifier: GO:0000246
Synonyms: D24(24-1)-sterol reductase activity; sterol delta-24(28) methylene reductase activity; sterol delta-24(28) reductase activity
Parent terms: is a oxidoreductase activity, acting on the CH-CH group of donors, NAD or NADP as acceptor
